Set: GOBP_PROTEIN_TRANSPORT_ALONG_MICROTUBULE
Species: Mus musculus
Database: MSigDB 2026.2.Mm, GO biological process
Description: protein transport along microtubule
Exact source: GO:0098840

Members (20):
Rab27b Neto1 Camsap3 Map1a Kif3a Kif1a Mapk8ip3 Cttn Dlg2 Kif5a Dtnbp1 Myo5a Mecp2 Hspb1 Cep131 Kif5b Bloc1s6 Spag17 Clip3 Kif5c
